Compound: ETHOXZOLAMIDE
Species: Homo sapiens
Database: Probes & Drugs

Targets (25):
- CA12 (carbonic anhydrase 12): inhibitor; biochemical pActivity 7.66
- LMNA (lamin A/C): biochemical pActivity 4.7
- CA2 (carbonic anhydrase 2): inhibitor; biochemical pActivity 8.1; cellular pActivity 9.52
- CA4 (carbonic anhydrase 4): inhibitor; biochemical pActivity 7.03
- MTCA2: biochemical pActivity 7.57
- CA9 (carbonic anhydrase 9): biochemical pActivity 7.47
- CA14 (carbonic anhydrase 14): inhibitor; biochemical pActivity 7.6
- 1272966: biochemical pActivity 6.73
- CAN2: biochemical pActivity 7.06
- MTCA1: biochemical pActivity 5.99
- CA1 (carbonic anhydrase 1): inhibitor; biochemical pActivity 6.46; cellular pActivity 7.8
- CA7 (carbonic anhydrase 7): inhibitor; biochemical pActivity 9.1
- CA5B (carbonic anhydrase 5B): biochemical pActivity 8.7
- CA: biochemical pActivity 7.41; cellular pActivity 7.41
- NCE103: biochemical pActivity 5.5
- CA5A (carbonic anhydrase 5A): biochemical pActivity 8.7
- CA15: biochemical pActivity 7.24
- CA13 (carbonic anhydrase 13): biochemical pActivity 7.89
- AMPC: biochemical pActivity 4.2
- PKM (pyruvate kinase M1/2): biochemical pActivity 4.6
- CA6 (carbonic anhydrase 6): biochemical pActivity 7.37
- CA3 (carbonic anhydrase 3): inhibitor; biochemical pActivity 5.3
- KDM4E (lysine demethylase 4E): biochemical pActivity 4.65
- CYNT: biochemical pActivity 6.76
- HIF1A (hypoxia inducible factor 1 subunit alpha): biochemical pActivity 8.0
